GTS1
Saccharomyces cerevisiae, YeastEnrichr library PPI Hubs BioGRID 2018

Set type: interaction partners of the named gene

Genes (56):
DHH1, RVS167, SLA1, BMH1, MRPS16, YAP1802, BSP1, CRM1, GTS1, ROF1, UBE2I, PHO85, SSA2, DIG1, HMG20A, SSA1, CYC8, CCR4, LEA1, CRX, RBPMS, PCL1, UBI4, RHOXF2, RNT1,
SRO9, YAP1801, HSP82, SFI1, ARF3, DVL2, TDH3, POG1, RBFOX2, LSB3, NFYA, PRP5, PAN1, CPSF7, EIF4ENIF1, C1ORF94, YSC84, PBP1, SLA2, DAZAP2, MPT5, NAF1, CLC1, SSB2, RGM1,
YCF1, ANKHD1, TFG, YAP6, DMRTB1, MDL1
